Erectile dysfunction
Homo sapiens, Enrichr library DisGeNET

Set type: genes associated with a disease
Resource: https://www.disgenet.org

Genes (117):
- AKT1 (AKT serine/threonine kinase 1)
- PON1 (paraoxonase 1)
- TTR (transthyretin)
- PRL (prolactin)
- ANGPT1 (angiopoietin 1)
- SPRY4 (sprouty RTK signaling antagonist 4)
- GUCY1A1 (guanylate cyclase 1 soluble subunit alpha 1)
- CLOCK (clock circadian regulator)
- SIRT1 (sirtuin 1)
- HS6ST1 (heparan sulfate 6-O-sulfotransferase 1)
- PRKG1 (protein kinase cGMP-dependent 1)
- NOS2 (nitric oxide synthase 2)
- CCND2 (cyclin D2)
- PDE5A (phosphodiesterase 5A)
- GNRHR (gonadotropin releasing hormone receptor)
- IL6 (interleukin 6)
- SLC6A3 (solute carrier family 6 member 3)
- TFR2 (transferrin receptor 2)
- P2RY2 (purinergic receptor P2Y2)
- PDE3A (phosphodiesterase 3A)
- KCNMA1 (potassium calcium-activated channel subfamily M alpha 1)
- SHBG (sex hormone binding globulin)
- AGER (advanced glycosylation end-product specific receptor)
- SHH (sonic hedgehog signaling molecule)
- ARG1 (arginase 1)
- AR (androgen receptor)
- ATM (ATM serine/threonine kinase)
- FGF8 (fibroblast growth factor 8)
- DDIT4 (DNA damage inducible transcript 4)
- FMR1 (fragile X messenger ribonucleoprotein 1)
- PROKR2 (prokineticin receptor 2)
- FABP4 (fatty acid binding protein 4)
- HEXB (hexosaminidase subunit beta)
- PTAFR (platelet activating factor receptor)
- TAC3 (tachykinin precursor 3)
- SLC40A1 (solute carrier family 40 member 1)
- CASP3 (caspase 3)
- CXCR3 (C-X-C motif chemokine receptor 3)
- ALDH7A1 (aldehyde dehydrogenase 7 family member A1)
- DUSP6 (dual specificity phosphatase 6)
- IL7R (interleukin 7 receptor)
- AIP (AHR interacting HSP90 co-chaperone)
- EDN1 (endothelin 1)
- GH1 (growth hormone 1)
- NECTIN1 (nectin cell adhesion molecule 1)
- TNF (tumor necrosis factor)
- NOS1 (nitric oxide synthase 1)
- HFE (homeostatic iron regulator)
- CHD7 (chromodomain helicase DNA binding protein 7)
- BAX (BCL2 associated X, apoptosis regulator)
- COMT (catechol-O-methyltransferase)
- XRCC1 (X-ray repair cross complementing 1)
- DRD2 (dopamine receptor D2)
- KLRC4-KLRK1 (KLRC4-KLRK1 readthrough)
- IL27 (interleukin 27)
- NPR1 (natriuretic peptide receptor 1)
- CFL1 (cofilin 1)
- TSPO (translocator protein)
- ARG2 (arginase 2)
- GUCY1B1 (guanylate cyclase 1 soluble subunit beta 1)
- CDH23 (cadherin related 23)
- MCAM (melanoma cell adhesion molecule)
- BDNF (brain derived neurotrophic factor)
- FGF2 (fibroblast growth factor 2)
- KLRK1 (killer cell lectin like receptor K1)
- PR@
- ANOS1 (anosmin 1)
- CD37 (CD37 molecule)
- IGFBP3 (insulin like growth factor binding protein 3)
- PROK2 (prokineticin 2)
- BCL2L1 (BCL2 like 1)
- TACR3 (tachykinin receptor 3)
- FSHR (follicle stimulating hormone receptor)
- KISS1R (KISS1 receptor)
- ABCD1 (ATP binding cassette subfamily D member 1)
- HJV (hemojuvelin BMP co-receptor)
- VIP (vasoactive intestinal peptide)
- HAMP (hepcidin antimicrobial peptide)
- HDAC3 (histone deacetylase 3)
- CD40 (CD40 molecule)
- LMNB1 (lamin B1)
- MEN1 (menin 1)
- CCND1 (cyclin D1)
- P2RY1 (purinergic receptor P2Y1)
- DYNLL1 (dynein light chain LC8-type 1)
- NSMF (NMDA receptor synaptonuclear signaling and neuronal migration factor)
- WDR11 (WD repeat domain 11)
- STIL (STIL centriolar assembly protein)
- CNR1 (cannabinoid receptor 1)
- BCL2 (BCL2 apoptosis regulator)
- ROCK1 (Rho associated coiled-coil containing protein kinase 1)
- FGFR1 (fibroblast growth factor receptor 1)
- PSMB9 (proteasome 20S subunit beta 9)
- IGF1 (insulin like growth factor 1)
- FGF17 (fibroblast growth factor 17)
- AGT (angiotensinogen)
- GNB3 (G protein subunit beta 3)
- KISS1 (KiSS-1 metastasis suppressor)
- ALCAM (activated leukocyte cell adhesion molecule)
- CHRM3 (cholinergic receptor muscarinic 3)
- GRIN3A (glutamate ionotropic receptor NMDA type subunit 3A)
- BAD (BCL2 associated agonist of cell death)
- S100A8 (S100 calcium binding protein A8)
- SMR3A (submaxillary gland androgen regulated protein 3A)
- TGFB1 (transforming growth factor beta 1)
- NOS3 (nitric oxide synthase 3)
- TM7SF2 (transmembrane 7 superfamily member 2)
- GJA1 (gap junction protein alpha 1)
- TEK (TEK receptor tyrosine kinase)
- GNRH1 (gonadotropin releasing hormone 1)
- ACE (angiotensin I converting enzyme)
- DECR1 (2,4-dienoyl-CoA reductase 1)
- EDNRA (endothelin receptor type A)
- KDR (kinase insert domain receptor)
- VEGFA (vascular endothelial growth factor A)
- MTHFR (methylenetetrahydrofolate reductase)
- OPRPN (opiorphin prepropeptide)
